X-linked immunodeficiency with magnesium defect, Epstein-Barr virus infection, and neoplasia
Homo sapiens, Rat Genome Database disease ontology annotations

A T cell deficiency that is characterized by CD4 lymphopenia, severe chronic viral infections, and defective T-lymphocyte activation in males and has material basis in X-linked inheritance of mutations in the gene encoding magnesium transporter-1 (MAGT1).

Identifier: DOID:0080319
Synonyms: XMEN
Parent terms: is a lymphoproliferative syndrome; is a X-linked recessive disease; is a disease of cellular proliferation; is a Epstein-Barr virus infectious disease; is a autoimmune disease; is a lymphopenia; is a combined T cell and B cell immunodeficiency
Evidence codes: IAGP association of genotype and phenotype

Genes annotated directly (1):
- MAGT1 (magnesium transporter 1): IAGP from ClinVar; IAGP from OMIM; IAGP from ClinVar PMID:16199547; 7 more
